Disease: Coxopodopatellar syndrome
Species: Homo sapiens
Database: Orphanet rare diseases and associated genes
Description: A rare genetic condition characterized by the association of patellar aplasia or hypoplasia, pelvic abnormalities, and foot malformations, with or without pulmonary arterial hypertension.
Identifier: ORPHA:1509
Parent terms: is a Patellar dysostosis

Associated genes (1):
- TBX4 (T-box transcription factor 4): disease-causing germline mutation(s), PMID:15106123
